adrenergic receptor signaling pathway (GO:0071875)
Caenorhabditis elegans, WormEnrichr library GO Biological Process AutoRIF

Set type: genes linked to the term through PubMed papers that mention both

Genes (26):
npr-17, alfa-1, nlp-3, grk-2, lgg-1, eat-16, odr-3, ser-6, tyra-3, hsp-70, octr-1, F46C5.9, acy-3, mec-4, atgl-1, swip-10, mod-1, deg-3, ser-3, nlp-24, bec-1, mtl-1, unc-51, nhr-76, deg-1,
arr-1
